# MAPK Family Signaling Cascades R-HSA-5683057

Organism: Homo sapiens
Source: Enrichr library Reactome 2022
Set type: genes taking part in a curated pathway
Resource: https://reactome.org/download-data

Genes (318):
ABHD17A, ABHD17B, ABHD17C, ACTN2, AGO1, AGO2, AGO3, AGO4, ANGPT1, APBB1IP, ARAF, AREG, ARHGAP9, ARHGEF7, ARL2, ARRB1, ARRB2, ARTN, BCL2L1, BRAF, BTC, CALM1, CAMK2A, CAMK2B, CAMK2D,
CAMK2G, CCND3, CDC14A, CDC42, CDC42EP2, CDC42EP3, CDC42EP5, CDK1, CHURC1-FNTB, CNKSR1, CNKSR2, CSF2, CSF2RA, CSF2RB, CSK, CUL3, DAB2IP, DLG1, DNAJB1, DUSP10, DUSP12, DUSP16, DUSP2, DUSP4, DUSP5,
DUSP6, DUSP7, DUSP8, DUSP9, EGF, EGFR, EPGN, ERBB2, ERBB3, ERBB4, EREG, ETV4, FGA, FGB, FGF1, FGF10, FGF13, FGF16, FGF17, FGF18, FGF19, FGF20, FGF22, FGF23, FGF3,
FGF4, FGF5, FGF6, FGF7, FGF8, FGF9, FGFR1, FGFR2, FGFR3, FGFR4, FGG, FLT3, FLT3LG, FN1, FNTA, FOXO1, FOXO3, FRS2, FRS3, FYN, GDNF, GFRA1, GFRA2, GFRA3, GFRA4,
GOLGA7, GPRIN1, GRB2, GRIN2B, GRIN2D, HBEGF, HRAS, HSPB1, ICMT, IGF2BP1, IL17RD, IL2, IL2RA, IL2RB, IL2RG, IL3, IL3RA, IL5, IL5RA, IL6, IL6R, IL6ST, IQGAP1, IRS1, IRS2,
ITGA2B, ITGB3, JAK1, JAK2, JAK3, JUN, KALRN, KBTBD7, KIT, KITLG, KL, KLB, KSR1, KSR2, LAMTOR2, LAMTOR3, LLGL1, LRRC7, LYPLA1, MAP2K1, MAP2K2, MAP3K11, MAPK1, MAPK12, MAPK3,
MAPK4, MAPK6, MAPKAPK5, MARK3, MMP10, MMP2, MOV10, MPP2, MPP3, MRAS, MYC, NCAM1, NCOA3, NEFL, NF1, NRAS, NRG1, NRG2, NRG3, NRG4, NRTN, PAQR3, PDE6D, PDGFA, PDGFB,
PDGFRA, PDGFRB, PEA15, PEBP1, PHB1, PIK3CA, PIK3CB, PIK3R1, PIK3R2, PKN1, PKN2, PPP1CB, PPP1CC, PPP2CA, PPP2CB, PPP2R1A, PPP2R1B, PPP2R5A, PPP2R5B, PPP2R5C, PPP2R5D, PPP2R5E, PPP5C, PRKACB, PRKACG,
PRKCA, PRKCQ, PRKG2, PSMA1, PSMA2, PSMA3, PSMA4, PSMA5, PSMA6, PSMA7, PSMA8, PSMB1, PSMB10, PSMB11, PSMB2, PSMB3, PSMB4, PSMB5, PSMB6, PSMB7, PSMB8, PSMB9, PSMC1, PSMC2, PSMC3,
PSMC4, PSMC5, PSMC6, PSMD10, PSMD11, PSMD12, PSMD13, PSMD14, PSMD2, PSMD3, PSMD4, PSMD5, PSMD6, PSMD7, PSMD8, PSMD9, PSME1, PSME2, PSME3, PSME4, PSMF1, PSPN, PTK2, PTPN11, PTPN3,
PTPN7, PTPRA, RAG1, RAG2, RALGDS, RANBP9, RAP1A, RAP1B, RAPGEF2, RASA2, RASA3, RASA4, RASAL1, RASAL2, RASAL3, RASGEF1A, RASGRF1, RASGRF2, RASGRP1, RASGRP3, RASGRP4, RBX1, RCE1, RET, RGL2,
RGL3, RNASE1, RNASE3, RNMT, RPS27A, SEM1, SEPTIN7, SHC1, SHC2, SHC3, SHOC2, SOS1, SPNS1, SPRED1, SPRED2, SPRED3, SPTA1, SPTAN1, SPTB, SPTBN1, SPTBN2, SPTBN4, SPTBN5, SRC, SYNGAP1,
TEK, TGFA, TLN1, TNRC6A, TNRC6B, TNRC6C, TYK2, UBA52, UBB, UBC, USP17L2, VCL, VWF, WDR83, XPO1, YWHAB, ZDHHC9, ZNF367
